# mild pre-eclampsia

Organism: Xenopus tropicalis
Source: Alliance of Genome Resources disease annotations
Evidence codes: IEA electronic annotation

A pre-eclampsia characterized by the presence of hypertension without evidence of end-organ damage, in a woman who was normotensive before 20 weeks' gestation.

Associated genes (1):
- gpx3 (glutathione peroxidase 3): marker via orthology, IEA based on GPX3 (Hsa)

Identifier: DOID:10590
Parent terms: is a pre-eclampsia
